Organism: Danio rerio
Source: FishEnrichr library GO Biological Process 2018
Set type: genes annotated to a Gene Ontology biological process

Genes (29):
cse1l fam53b heatr3 hikeshi ipo11 ipo13b ipo7 ipo8 ipo9 nup107 nup133 nup153 nup155 nup188 nup214 nup62l nup85 nup88 nup93 nup98 nutf2 nutf2l nxt2 pom121 pttg1ipa
pttg1ipb ran si:ch73-182a11 tnpo3

Gene set: protein localization to nucleus (GO:0034504)
